Organism: Rattus norvegicus
Source: Rat Genome Database disease ontology annotations
Evidence codes: ISO sequence orthology

Genes annotated directly (1):
- Hcn1 (hyperpolarization-activated cyclic nucleotide-gated potassium channel 1): ISO from OMIM; ISO from ClinVar PMID:24747641

Disease: generalized epilepsy with febrile seizures plus 10
A generalized epilepsy with febrile seizures plus that has material basis in heterozygous mutation in HCN1 on chromosome 5p12.
Identifier: DOID:0111296
Synonyms: GEFS+10; GEFS+, type 10; GEFSP10; generalised epilepsy with febrile seizures plus 10; generalised epilepsy with febrile seizures plus type 10; generalized epilepsy with febrile seizures plus, type 10
Parent terms: is a generalized epilepsy with febrile seizures plus
